Gene set: wide nose
Species: Homo sapiens
Database: Harmonizome dataset HPO Gene-Disease Associations
Description: Interalar distance more than two standard deviations above the mean for age, i.e., an apparently increased width of the nasal base and alae. (Human Phenotype Ontology, HP_0000445)
Link: http://compbio.charite.de/hpoweb/showterm?id=HP:0000445
Set type: phenotype
Association: gene-phenotype associations by mapping disease genes to disease phenotypes
Measurement: association by data aggregation

Genes (25):
- GDF5 (growth differentiation factor 5)
- STAMBP (STAM binding protein)
- FGFR1 (fibroblast growth factor receptor 1)
- ADAMTS18 (ADAM metallopeptidase with thrombospondin type 1 motif 18)
- KMT2A (lysine methyltransferase 2A)
- OFD1 (OFD1 centriole and centriolar satellite protein)
- GRIP1 (glutamate receptor interacting protein 1)
- IDUA (alpha-L-iduronidase)
- FREM2 (FRAS1 related extracellular matrix 2)
- LARP7 (La ribonucleoprotein 7, transcriptional regulator)
- MOGS (mannosyl-oligosaccharide glucosidase)
- SKIC3 (SKI3 subunit of superkiller complex)
- AVP (arginine vasopressin)
- KAT6B (lysine acetyltransferase 6B)
- BUB1B (BUB1 mitotic checkpoint serine/threonine kinase B)
- TRMT10A (tRNA methyltransferase 10A)
- FRAS1 (Fraser extracellular matrix complex subunit 1)
- TMCO1 (transmembrane and coiled-coil domains 1)
- ASPH (aspartate beta-hydroxylase)
- FUCA1 (alpha-L-fucosidase 1)
- RPS6KA3 (ribosomal protein S6 kinase A3)
- NOTCH2 (notch receptor 2)
- STAT3 (signal transducer and activator of transcription 3)
- CRLF1 (cytokine receptor like factor 1)
- SKIC2 (SKI2 subunit of superkiller complex)
